Organism: Homo sapiens
Source: miEAA, GO Annotations indirect mature

microRNAs (154):
hsa-miR-9-5p hsa-miR-4777-5p hsa-miR-378a-5p hsa-miR-183-5p hsa-miR-887-3p hsa-miR-1180-3p hsa-miR-548o-5p hsa-miR-6842-3p hsa-miR-519a-5p hsa-miR-604 hsa-miR-3622a-5p hsa-miR-522-5p hsa-miR-647 hsa-miR-519b-5p hsa-miR-548w hsa-miR-548ae-5p hsa-miR-548g-5p hsa-miR-548f-5p hsa-miR-548i hsa-miR-181a-2-3p hsa-miR-6509-3p hsa-miR-4714-3p hsa-miR-548c-5p hsa-miR-193b-3p hsa-miR-548d-5p
hsa-miR-548j-5p hsa-miR-518f-5p hsa-let-7a-5p hsa-miR-4760-3p hsa-miR-6131 hsa-miR-133a-5p hsa-miR-548ad-5p hsa-miR-378g hsa-miR-548aj-5p hsa-let-7c-3p hsa-miR-4487 hsa-miR-4284 hsa-miR-371a-5p hsa-miR-548aq-5p hsa-miR-1468-3p hsa-miR-1292-3p hsa-miR-612 hsa-miR-203a-5p hsa-miR-30b-5p hsa-miR-3614-5p hsa-miR-4793-3p hsa-miR-548ab hsa-miR-106b-5p hsa-miR-616-3p hsa-miR-548y
hsa-miR-508-5p hsa-miR-506-5p hsa-miR-218-5p hsa-miR-92a-1-5p hsa-miR-548ak hsa-miR-548ar-5p hsa-miR-484 hsa-miR-4726-5p hsa-miR-6500-3p hsa-miR-19b-3p hsa-miR-548ay-5p hsa-miR-665 hsa-miR-215-3p hsa-miR-6729-5p hsa-miR-6860 hsa-miR-1285-3p hsa-miR-1200 hsa-miR-18a-3p hsa-miR-371b-5p hsa-miR-210-3p hsa-miR-574-5p hsa-miR-17-3p hsa-miR-559 hsa-miR-4252 hsa-miR-664a-3p
hsa-miR-6508-3p hsa-miR-4649-5p hsa-miR-766-3p hsa-miR-548x-5p hsa-miR-616-5p hsa-miR-939-3p hsa-miR-4666b hsa-miR-139-3p hsa-miR-520c-5p hsa-miR-548ag hsa-miR-7703 hsa-miR-138-5p hsa-miR-141-3p hsa-miR-4455 hsa-miR-6086 hsa-miR-6720-5p hsa-miR-16-5p hsa-miR-4452 hsa-let-7b-5p hsa-miR-3140-5p hsa-miR-548au-5p hsa-miR-6516-5p hsa-miR-21-5p hsa-miR-6512-3p hsa-miR-3160-3p
hsa-miR-526a-5p hsa-miR-548am-5p hsa-miR-4486 hsa-miR-877-5p hsa-miR-615-3p hsa-miR-552-5p hsa-miR-3145-5p hsa-miR-29b-2-5p hsa-miR-548b-5p hsa-miR-519c-5p hsa-miR-548q hsa-miR-4999-3p hsa-miR-744-5p hsa-miR-6762-3p hsa-miR-3936 hsa-miR-4768-3p hsa-miR-548h-5p hsa-miR-6840-3p hsa-miR-421 hsa-miR-661 hsa-miR-6499-3p hsa-miR-4640-5p hsa-miR-548ap-5p hsa-miR-200a-3p hsa-miR-518e-5p
hsa-miR-5189-5p hsa-miR-2681-5p hsa-miR-372-5p hsa-miR-523-5p hsa-miR-24-3p hsa-miR-19a-3p hsa-miR-518d-5p hsa-miR-455-3p hsa-miR-558 hsa-miR-6760-3p hsa-miR-136-5p hsa-miR-4738-5p hsa-miR-197-3p hsa-miR-6867-5p hsa-miR-377-5p hsa-miR-324-5p hsa-miR-302c-5p hsa-miR-4680-3p hsa-miR-548bb-5p hsa-miR-548a-5p hsa-miR-649 hsa-miR-34b-3p hsa-miR-3187-5p hsa-miR-548aw hsa-miR-3713
hsa-miR-373-5p hsa-miR-548as-5p hsa-miR-369-3p hsa-miR-564

microRNA set: embryonic viscerocranium morphogenesis (GO:0048703)
